# TFAP2C (transcription factor AP-2 gamma) (part 2 of 9)

Organism: Homo sapiens
Source: GTRD 20.06
Method: at least one ChIP-seq meta-cluster of the factor in the promoter, -1000 to +100 bp from the transcription start site

Bound genes, continued:
FAM161B, ENSG00000234569, RNU1-108P, PDGFA-DT, SOHLH2, COX7A2, ACTR10, ANAPC7, CXCL1, ZNHIT1, ENSG00000234142, ENSG00000227755, AC078802.1, SRP9, AP2A1, MAGEB1, RANBP17, RHOBTB3, AL161668.1, RND1, PFKM, AL360268.2, FERMT1, COL9A2, RN7SL359P,
RNVU1-19, TERF1, DAOA, LINC02199, LINC02583, SNORD58A, DDX46, PCP4, ROM1, NR2F1-AS1, TRIM55, PRDM10-DT, XPC, SMC5, ANKRD33, AC011498.6, ANAPC11, FYN, ENSG00000259459, LINC02766, TMED3, ERCC5, AFDN, ENSG00000239607, UQCRC1,
PLEKHO2, CSF1R, TUBB, AQP5, ENSG00000276576, ABCB8, DGCR2, SHH, UBE2E1, NCLN, WEE1, ORAI3, SLC30A3, CRABP2, ENSG00000262633, SLC24A1, RALBP1, FAM66C, CYP27C1, HADH, BPIFB2, MAIP1, ENSG00000282995, ENSG00000235991, ENSG00000228839,
RRS1-DT, LEMD1, LRRC37B, RN7SKP9, SPIN2B, SLCO2B1, CASTOR2, SASH3, ENSG00000259066, VSTM2L, RRP36, CDC25C, ENSG00000276718, ENPP5, ZNRF4, AC009133.2, ENSG00000267110, RPS12P6, CD300LD, RASAL3, ZFP90, PRPF3, CAPZA2, ENSG00000283023, RTEL1-TNFRSF6B,
MARVELD3, ZNF770, ENSG00000256347, AC010132.4, MRPL50, TRIM80P, KRI1, ENSG00000268510, ENSG00000257985, SCG3, RLIG1, MAML2, C11orf68, IKZF1, AMY2B, AL357033.3, ENSG00000224968, TMED8, MMP11, ST3GAL4, AC093496.1, GAB2, DDX55, C12orf57, ENSG00000230477,
ENSG00000258691, ARMC10, UGP2, MTCH2, THRB, TPM3P9, SLC43A2, E2F3, AC127002.2, ENSG00000273066, LAMA4, LDHD, WASL-DT, TRIM51, TTC21A, ENSG00000255892, CACNA1I, HSPA2-AS1, PPIC, ARHGAP27P1-BPTFP1-KPNA2P3, PYROXD2, ATP6V1C1, LRCH1, ENSG00000227262, EPB41L4A-DT,
SLC1A3, UPF3A, MCM4, ENSG00000215158, OAZ1, UBL7, MRPL41, RRP8, TRMT44, STXBP1, LYSMD3, AC090193.1, LOC107984399, ENSG00000225078, ENSG00000234107, SHISA5, ZNF428, CSAG4, CAPS2, AC093732.1, TDRD1, APOL2, CXCR6, ORAI2, DDX11L17,
GRIN2C, ENSG00000279836, ARHGEF2, RBM15-AS1, MAB21L3, RPL35P6, ENSG00000261485, TTI1, KDM7A-DT, ARMH3, AC092653.1, RASD2, TMEM120A, SIGMAR1, NRXN1, CEP104, FBXO33, EDRF1-DT, PDXDC2P-NPIPB14P, RNVU1-6, DRAXIN, AEBP1, AC068594.1, LOC101929536, RPS6KA5,
ENSG00000124224, LINC02401, ENSG00000255104, CHST5, AUNIP, ANAPC16, FBXO25, ROCK2, PFN3, UBB, MIR760, BRD1, ABHD4, MIR181D, GATC, RGMB-AS1, HOXD1, ENSG00000233081, RNU6-53P, WFDC3, TLCD3A, MAP1LC3A, SIAE, FASTKD2, FBF1,
SMG9, STK17A, L3MBTL4, EML6, TMEM255A, ARHGAP25, EPN3, ENSG00000275437, EEF1G, AC012358.3, AC005229.4, IDI1, ZNF782, ZSCAN29, HSPA8, NKAPP1, AL513165.1, GLIPR1L1, ARC, AHCYL2, AP003071.1, MIR5087, MFSD6, XPA, ARL14EPP1,
GTSE1-DT, AC010487.3, PRKD3-DT, MASP1, ZSCAN30, SEC24A, TMEM253, SLC35B4, DOCK7, LINC01300, TAOK3, RPS3, METTL2B, SLC30A7, AP003119.3, R3HDM2-DT, RAB27B, AC211433.2, PHPT1, H2AC9P, AC114271.1, RFFL, AC010894.3, MAGEB3, NIBAN2,
CAPNS1, CPN1, POC1A, CMTR2, PRSS35, IGHE, WDR75, MSANTD2-AS1, MIR2276, RASGRP2, NIPAL3, TIMP2, RNF125, CPTP, BX649601.1, PLOD2, LOC124900554, USB1, CIMIP4, ENSG00000258711, SMC6, MGC27382, AP003068.3, PUS1, ENSG00000260170,
DENND6A-DT, ENSG00000269026, COPS3P1, POLR3H, AL359532.1, B4GALNT2, ENSG00000142539, AL359258.2, SNU13, UBXN2A, MIR5681B, COL4A4, HAUS6, HILPDA, AC005306.1, ATP1A1-AS1, APOA1, DNASE2, AC005614.1, FAM114A2, GPN2, CST3, CHSY1, CCDC162P, ZNF670-ZNF695,
AC025283.2, U2SURP, LINC00365, ENSG00000273179, ZNF616, ENSG00000280326, TRBV8-1, MAGIX, PARS2, ENSG00000188002, DHX33, CD4, GLRB, PPFIA1, POLR3B, TMEM37, RN7SKP103, PPP1R15A, PSEN2, AL135936.1, STC2, MGAM2, ENSG00000267472, AC008440.3, GEN1,
RNU6-1069P, MIR885, BSN, ST20-MTHFS, GOLGB1, VPS36, RIPOR3-AS1, DOCK10, LOC124904963, TRIM6-TRIM34, B3GAT1-DT, MAP3K7, MIR4259, HDDC2, DONSON, B3GALT4, HES2, PARD6A, PAOX, ENSG00000225063, LAMB1, AC067751.1, RAPGEF4, RN7SL420P, AL731577.2,
ST6GALNAC6-1, AL358472.4, ENSG00000264189, WDR48, CXCL3, LMO7-AS1, WIF1, PROSER1, ENSG00000233124, MALL, ENSG00000280852, EIF2AK4, ENSG00000236491, TEDC2, FER1L5, PCNX2, ATP4A, EPB41L4A-AS3, FBXO28, DSCAM-AS1, ENSG00000258851, TREX2, MIR4437, MYL9, NOMO1,
USP7, ZNF397, MAPK11, TRPC4, DYSF, ENSG00000249679, AL023881.1, ENSG00000248127, FHL2, NDUFS7, MCRIP2, ENSG00000258184, AL354824.1, IGF2-AS, LOC105370047, FBXO31, ENSG00000232824, EDEM3, CEP170, ENSG00000272692, RPS2P32, ENSG00000276805, AP002433.1, ENSG00000226659, SRP72,
FABP5, CSE1L, ALK, RP9P, NR4A1, UBASH3A, STK3, KRT18P61, RUSF1, STX17, ZBTB44, ENSG00000257953, TRGV3, MIR548AU, SLC35E1, RHCG, ZBTB49, GRM8, ENSG00000277583, USP49, ENSG00000260165, ZRANB3, BBS7-DT, LINC02987, RNU6-430P,
AC105924.1, FRMD5, SOCS2, ENSG00000249774, SKIC3, ENSG00000254692, WHAMM, GFI1, GINS4, EPS8, MC3R, CPB1, RN7SL3, SART3, HNRNPUL2-BSCL2, OCRL, KDM3B, ZNF426-DT, ENSG00000264527, ZNF177, ZGPAT, LIX1, WBP2NL, UMPS, TOPBP1,
GRIP2, MIR551A, NPIPB2, ECSIT, UEVLD, ENSG00000188460, UTF1, ISG15, MAT2A, PPP1R2B, ENSG00000258999, ATP5MK, AF131215.2, SYPL1, MIB1, REV1, CENPA, AMH, SMG7-AS1, ACHE, STRADA, CSNK1G1, BX890604.1, SPNS3, MLF1,
SSBP3, CAMLG, PDLIM1, SLC46A3, ENSG00000204188, HSPBAP1, CUL5, PPP1R18, AL109614.1, ENSG00000257221, AC026471.5, ENSG00000257129, LBR, MRPS9, ENSG00000276141, LINC02057, ENSG00000181135, AC012306.2, RAD21, RPL27A, SLC38A12, CD2BP2, ENSG00000225511, TMEM132B, AC107980.1,
EHBP1L1, MIR6813, HAS3, ENSG00000248101, STX7, AL133355.1, BFSP2, MED29, OR13A1, MIR6854, ABHD3, EVI5, KREMEN2, LOC105376654, MIR3142HG, AC020659.2, SNAP91, ABCA10, MIR3147, CPE, POLN, DNAJC19, AC106795.3, ENSG00000273106, MIR4304,
NRXN3-AS2, ATAD5, RTN3, JSRP1, SNAPC5, PM20D2, AC073314.1, CLDN2, HDAC11, CREG2, TMEM132E, MAST2, AZIN2, HOXA10-HOXA9, DGUOK-AS1, ENSG00000235645, CEP63, RPL22P2, ENSG00000256825, WDR24, HAPLN3, FDX2, QSER1, TMEM132E-DT, ZNF135,
LOC101927822, ZNF169, GNG4, DCTN5, PDIK1L, DIRC3, ENSG00000214210, TSSK2, AC112721.2, AC009097.4, NRXN1-DT, COMT, ENSG00000280671, TM4SF1-AS1, ZFP82, RNA5SP531, STK11, LOC100128059, APOBEC3C, POPDC1, MIDEAS, ZNF84-DT, PCYOX1L, ENSG00000257389, NLRP12,
EP400, RNF216, ELOVL2-AS1, ZNRD2, ALG1, MAPK13, ENSG00000235420, SRSF4, LAMTOR5, AC079610.1, NME4, GPR157, ZNF414, ENSG00000224093, BTBD2, NEDD4L, ENSG00000223745, SPECC1-DT, NUDT21, GET3, ACSL4, ENSG00000228801, BMP7, POU6F1, TRIM8,
SASS6, RNF26, TUT4, NEB, DGUOK, EFNA4-EFNA3, ENSG00000278982, GMPS, RN7SL854P, KCNS1, LOC100129434, WDR20, FUT2, ENSG00000235944, AKT2, LINC01730, CORIN-AS1, CCDC12, MAP2K1, ENSG00000263020, IL17D, GPR89P, AL583839.1, ENSG00000231188, KCTD1,
CBX3P2, RPL13P5, ADGRL3, ENSG00000230428, HAPSTR1, ENSG00000230185, ENSG00000187695, TMEM86A, LINC02863, RAB32, RPS28, CTNNA2, HACD2, LOC124902923, ENSG00000261606, DCC, MAJIN, PCSK9, AC009133.3, CADPS2, GABRG3, AC011601.1, RNF144A, ADNP2, ENSG00000267396,
ZNF461, LOC101927557, PAQR3, NIFK-AS1, MIR184, PSENEN, TMPO, AC092687.1, SDS, FAAP100, LINC00567, GINS1, CLDN19, LMX1A, ENSG00000261423, STK11IP, GGA3, ENSG00000278977, LOC101927377, AC079174.1, ENSG00000272980, LRP1B, AP001107.5, LINC01206, PPT2,
SERBP1, SUSD4, ZNF490, MPP2, TMEM184B, TTLL6, NPY2R, AP000781.1, RPS8P9, CEACAM6, THNSL2, MESP2, MIR7973-2, FASTKD5, ENSG00000245910, LINC02112, OPTN, GGNBP2, RPL22L1, DOK1, LOC105369885, ARPP21, ARAF, ENSG00000255308, FSIP2,
SRSF12, ST7L, LOC105373974, CFAP43, PEDS1, DUSP3, CLCNKA, BRIX1, LOC107983981, ERCC6L2, ZFYVE27, WFDC13, AL136172.1, GUSBP1, RASSF8-AS1, EDF1, TRGV7, PCOTH, ZNF571, COL12A1, IGKV6-21, PCYT1A, NDUFA2, ANKMY1, MYH14,
ZNF501, SEPTIN9-DT, AL121985.1, H4C13, CPXM1, ZC3H4, ZBTB37, RN7SL299P, GDI1, NT5C3B, FGF13, KRT79, SLC75A1, TMEM39A, AC097639.1, KNDC1, LOC100420066, HRAS, SNHG7, RPL23AP8, SLC12A5-AS1, ENSG00000272525, ENSG00000279703, ENSG00000255872, HDHD5-AS1,
RNU6-709P, ENSG00000236200, HEATR5A, CFAP47, MIR570, TXNRD2, ENSG00000228081, LINC01093, KLHL35, ENSG00000234102, ENSG00000267794, ATAD3C, ENSG00000260519, SPOP, ENSG00000258411, CCDC117, CCNB1IP1, ENSG00000259059, ATP2C1, PPP1R1B, SEMA3D, ERN1, AC242842.1, MCAM, BAG3,
LINC01234, MED4, KCNJ4, ENSG00000223813, UBTF, ACVR2B-AS1, ALX4, MIR4716, C1QTNF5, SNX24, ZNF790, ELOVL5, VPS4A, CALN1, MYPOP, SEMA3A, ELFN1-AS1, KCNJ2-AS1, AC092118.2, CCDC127, ENSG00000275839, ENSG00000267348, ENSG00000144785, CTCF, IRF2-DT,
RPL32P3, MOB4, LINC01852, AC012557.1, BCAN, FAM91A1, FMR1, FGF8, EOLA1-DT, DACT1, NPRL3, SLC36A4, ENSG00000264093, INO80B-WBP1, NDUFC1, ENSG00000228327, ABCA17P, MOB3B, ANGPTL6, B3GAT3, RPL7AP81, GREM1, AL034548.1, AC012313.9, CDH18,
CARS2, AXIN1, CCNT2, CITED2, AL359636.1, PATL1, UGGT1, CCNJ, MCL1, ENSG00000241362, NDUFB5, LINC02615, ENSG00000214796, EPOR, TRAPPC9, DIPK1A, SMIM36, AL109976.1, EDRF1, HOXB8, MAFG, ENSG00000148362, AC127521.1, PSMG4, OBI1-AS1,
SLC38A10, AC008750.5, ENSG00000225745, ENSG00000266202, ACO1, FKBP2, ENSG00000244239, MED25, CST11, ALKBH2, SNORA17B, MIR647, XPNPEP3, AC007250.1, ZNF230-DT, ENSG00000227910, NFATC2IP-AS1, CEP290, NIP7, ENSG00000265982, TMTC3, SLC35C1, LRRC40, MED17, SLC25A32,
LOC100533727, RNU4-18P, LHX3, ENSG00000214145, SDSL, SLC39A13, AC068722.2, ENSG00000260430, FAM111B, TFEB, FGF14-AS2, BLVRB, ENSG00000225969, MIR4536-1, RAPGEF1, PSD3, PKIG, SMKR1, AC078880.1, LDB3, CBX4, ATP2B4, NR2F2-AS1, SLC25A11, ENSG00000250238,
ENSG00000277119, VPS37C, AC125603.4, ENSG00000261884, LINC01609, RNU1-80P, ENSG00000261471, ITIH5, MIR4519, LOC100996437, DNAJB5-DT, AP3M1, HTR3A, OSBPL7, BTRC, C9, MIR2113HG, ENSG00000259098, UBL7-DT, DDX5, CES5A, HLA-DQB1, CHRNA4, SEC24C, DNM2,
LOC105372988, VPS13B, AKAP12, RIOK3, MRPS7, LRP5L, MTRF1L, LINC01255, ENSG00000254064, IL40, RNFT1, ENSG00000275468, EXOC6, RIOX1, AL033528.2, EMSY-DT, SHPRH, VKORC1, LINC01978, AC010980.1, RAB11FIP3, TRIM9, EXOSC1, IL7R, RPL7AP56,
RARA-AS1, FAM114A1, F13A1, VWA8-AS1, ALPK2, ERH, ENSG00000281501, PGAP4, KLK8, ENSG00000225642, ENSG00000255517, ACADL, MIR6745, CHMP7, PDE4C, LINC00052, ZNF311, IZUMO4, SLC26A4, AC005154.3, LBH, CASP14, TMEM44, DCAF17, ENSG00000279430,
AC073569.3, ENSG00000277599, PRSS22, CCDC59, BBC3, TMEM14B-DT, BTBD17, LGALS7, FP565171.1, ENSG00000233480, ENSG00000247699, UBAC1, TRABD, ENSG00000182912, AC008667.4, TTC9C, AP003174.1, HOXB7, SIRT3, SMARCAD1, ENSG00000242911, PRRT4, ENSG00000260608, ENSG00000260274, ZMYM1,
TWF1, ZDHHC16, MAP3K4, PDHB, FSCN1, ZNF721, VWA3B, IGSF5, ENSG00000141858, AL137802.2, ENSG00000258539, EDEM2, ENSG00000213297, ENSG00000214347, ENSG00000254424, DMAP1, YIPF1, ENSG00000260498, ENSG00000279789, ENSG00000225670, HOXA3, ENSG00000255585, RBPMS, TSSC4, TBC1D5,
AC005523.2, SCN1B, GPAT3, MIR3188, MRPL54, CASC18, GJC2, LINC00896, DMRT2, ENSG00000236658, MIR7-3, ADA, KIF5C, IQUB, ENSG00000243620, DHX37, ICAM2, MRPS6, CFAP184, ZNF473-AS1, ENSG00000228146, SELENOS, ELL, NDFIP2, SMCO2,
LINC01359, PTPRZ1, AC009961.1, ENSG00000275038, ENO1-AS1, SPICP4, SSTR5-AS1, AL121578.3, ENSG00000257683, ENSG00000267858, C8orf74, ARRDC1, AL359551.1, EPHA8, SGTB, MIR486-2, ISLR2, CPEB1-AS1, SPSB3, SMARCD3, ENSG00000266969, RNU6-579P, AL022313.2, KRT33B, ENSG00000259060,
ZDHHC18, MIR567, RAP2C-AS1, KCNQ5, ALKAL1, RAB8B, MESP1, CYP2U1-AS1, PRSS12, ZNF280B, AC106028.2, ENSG00000257808, ENSG00000274732, ADIRF, TMEM238, RPS6KA2, AC005519.1, AGGF1P6, HK2, ADIPOR1, TMEM50B, KIF5B, RN7SKP55, LOC105371083, ZNF334,
ERO1B, FEZF1-AS1, ZNF322, VPS72, NKAPD1, PROSER3, ENSG00000279641, SATB2-AS1, ARHGAP36, ZNF625, ENSG00000279590, AC133919.1, RBMX, RASSF10, SPRYD7, LINC01895, LINC01671, MT-TI, PAN3, DUSP2, MSMP, NRBP1, SUSD1, S100A14, NKAIN1,
CMTM4, AL031714.1, SRCAP-AS1, KIZ, MPG, TPD52, QSOX2, AC096588.1, FHOD1, ARHGEF6, CEP43, TFAM, FBXL2, ENSG00000226965, SORCS1, YKT6, SSBP2, ARHGAP33, LAPTM5, AL163974.1, IGSF22, CBR3-AS1, ARPIN, ADAMTS3, ENSG00000280229,
CRACR2A, ARPC2, RABAC1, P2RY6, LINC02613, ENSG00000251418, LOC112268032, SLC71A3P, PFN1, PLPPR3, SPOUT1, MARK4, ATP13A3, AL121672.3, LINC00163, FDPS, RNU6-65P, ENSG00000266120, PNPLA7, LCE6A, WIPF3, AL035420.3, MOB2, ENSG00000272721, ENSG00000259215,
ENSG00000268107, ENSG00000255207, TSKU, P3H1, KRT9, AC090360.1, CHRDL2, SPSB4, SMIM1, ENSG00000255403, MED28, GNL1, ENSG00000270257, CAPN8, KANK1, FBXL5, ABCD3, MIR153-1, ZNF702P, HOXA6, TMED5, B3GNT2, SRPX, EGFL7, RMND1,
NFKBIZ, ENSG00000187534, NUS1, CCDC110, A1BG, ARL8B, CARD14, EIF6, ENSG00000247381, IRGQ, ITPA, PAQR9-AS1, BICRA, SNRPA, AC016257.1, HMGB2, PRSS48, XPO5, EMP3, AL139350.1, ATP6V1B1, FAM24B, NIN, NAT14, GLUD1P2,
IRAG1-AS1, ENSG00000237517, GPR143, BORA, ARMH1, SVBP, ENSG00000256950, GPAM, LCLAT1, CEP85L, DEPDC4, RNU6-497P, AC015468.3, CCT4, DRC8, DDX39B, HS6ST3, FIP1L1, ENSG00000235237, ENSG00000199975, CEBPZOS, LCT-AS1, ABAT, FYB1, GFPT1,
RAPGEF6, UTP4, MINDY2, ZNF286A, ENSG00000266913, GRP, ITGA10, GRIN3A, SUB1, IL6ST, FXYD6-FXYD2, PSMD4, HAPSTR2, ARSK, DNAJC25-GNG10, NOP56, SCN5A, RAB35-AS1, ENSG00000274922, UBE2V2, ENSG00000224321, PREP, MT-TF, ENSG00000224467, RPL6P25,
ENSG00000242686, BAHD1, UCN, KCNK5, ENSG00000270804, STX16, AC074286.1, PDX1, FAM110C, MIR34AHG, ENSG00000266865, PSME1, SPCS1, EPS8L3, ENSG00000237268, ENSG00000237456, PPIL3, ENSG00000228043, SNORA13, RNVU1-15, AC083801.2, S100A3, PPP1R12A-AS1, ENSG00000280151, ELOVL2,
ENSG00000254283, AL161772.1, FGD6, AL136985.2, TP53TG5, EPB41, GALNT3, CNOT2, PHF23, HOXB6, PRDM5, LOC124904695, ENSG00000253516, EPHA7, FBXO43, ENSG00000260976, CHMP5, RAB6C, TRMT61A, NIBAN1, HRCT1, TSC22D2, AC027801.3, KRT20, ETNK1-DT,
COX4I1, ENSG00000274874, ENSG00000258620, LOC101928053, SNHG32, AC104187.1, MIR6775, AC019254.1, RNF183, INO80C, ENSG00000261416, MVB12B, LOC105378289, MIR1976, ENSG00000232187, CUL3, ENSG00000215177, EIF5A2, KCNT1, NOTCH2, CCNYL1, ENSG00000281126, SMG1P1, PHF21A, ENSG00000255427,
TP53INP1, ENSG00000234614, AC005332.5, MRPL1, ENSG00000231513, AL355075.4, ENSG00000254518, MARCHF11, AP4E1, LMNA, LDOC1, LRP5, MIR4289, ZNF174, EGLN1, TTK, SHISA8, PADI6, SLC39A8, LINC01558, DNAJC3-DT, MIR7845, GLDC, AC073389.1, ZNF358,
CIAO3, LRP2BP, MGA, DCT, VOPP1, RORC, COX16, LCP1, MIR4436A, PPP1R21, PMEPA1, LMAN2L, CYRIA, AC010504.1, ENSG00000255551, NCOA4, PDE7B, TFB2M, RPS15A, AMDHD2, H3C12, SNN, ESCO2, TNFAIP3, RPL21P122,
IER5, CYP4Z1, COX7A1, SNCA, ADIPOR2, RNVU1-21, AC027801.1, ATP5F1E, ENSG00000259475, MIR3678, SNAP25-AS1, PBDC1, CD63-AS1, UTP23, CD99, MIR185, APEH, PRKCZ-DT, TMEM171, LINC03002, MIR6068, EMC2, SETD1A, BNIP2, ZNF252P,
SMIM13, TRBV7-3, MTFR1, PDCD4, ENSG00000279839, EIF4G3, CRTAC1, ENSG00000276609, ADAM8, WFDC8, CDC42, VSIG10, PPP2R5C, KRT87P, SRGAP3, ESPNL, DNMT1, ENSG00000259316, AARSD1, ENSG00000279378, PDE2A, FGF22, AC135166.1, TPI1P2, TTLL12,
ENSG00000262141, LINC01587, SLC16A8, RNA5SP85, EDNRA, MPHOSPH10P1, USP45, CRTC2, LINC02506, MRPL24, ATF5, AL358790.1, AC005746.2, CSRP1-AS1, EDC3, STPG3-AS1, DCAF15, ACER1, SLC35A3, LEKR1, LINC00628, TMEM165, MYL12B, DLGAP4-AS1, TNFRSF19,
RELT, AL451085.1, MALAT1, LOC102724159, RGS14, UBAP1, RNU6-263P, SLC35F1, KDELR2, CTDSP2, DMTF1-AS1, RPL14, AQP5-AS1, ANKH, FANCB, CHRM3-AS2, ATF2, AL031587.2, ZFP1, DCLRE1B, TMEM87B, AC108002.1, ENSG00000258569, LAMTOR1, ENSG00000251279,
LRCH3, ENSG00000226952, BCORL1, WASHC5, BFAR, AL096869.3, DDX59-AS1, PUM3, SLC22A2, CROT, NFE2, ABTB2, AC001226.1, EIF4A1, TMPRSS6, ART4, BCL3, UBAC2, IFI27L1, AC132872.2, FANCI, MIR9500, APBB1IP, FKBP1A, ENSG00000259080,
ACTG1, LINC00972, LGR6, AL160004.1, LTK, KLHL22, SRARP, TRAFD1, BCAP29, ECH1, MIR152, ENSG00000279036, RMND5A, SNRPD3, SUMO2, ASB1, ADIPOQ, CETN3, ENSG00000230021, HOXC11, MCM7, TTC41P, ETV4, CHCHD4, MIR4795,
SMIM14, HCCS, ENSG00000275613, ZNF732, RBM18, ENSG00000225914, SYNE1-AS1, NPAT, CSTF2, TMEM108, ZNF408, EARS2, GABBR1, EAF1, ELP3, S100A1, ENSG00000271857, CDC40, MTMR14, MMP24, BRIP1, PUS10, SMYD3, SLC11A1, UBAP2,
SFXN4, ENSG00000259441, ANTXR2, XDH, INIP, TGIF2, ARL5AP3, AC243547.2, MRPL36, LYSET, ENSG00000277782, TUBA4A, MARVELD1, HECA, ENSG00000255958, CAV1, PEDS1-UBE2V1, BTNL9, GRIN2A, HOXC6, RENBP, AC078850.2, DNAJC2, SHCBP1L, MIR3143,
ENSG00000224078, POT1, RNU1-7P, ASTILCS, TMEM126A, AC051649.1, SVIL-AS1, NR0B2, AC015813.1, H3C10, MAGEA4, KLHL28, SDHAF4, GRM1, MIR4513, CENPW, TTC39A, LINC00921, LOC124906209, ITGB3, TMPRSS4, SEC14L6, PCSK2, POLD4, ANXA2R-AS1,
LOXL1-AS1, MBLAC1, MTNR1A, TRIM63, SIM2, BICDL1, ENSG00000236591, MRPS23, AP001269.4, DRC4, TNRC6B, TC2N, ENSG00000283511, BMERB1, EFNA4, TCAP, C10orf53, KIF2A, CLN8-AS1, TCF24, KY, POFUT1, ENSG00000277072, HSD11B1L, ENSG00000223669,
FAM228A, DPCD, MDGA2, ADIG, BRWD3, ENSG00000224565, ENSG00000232528, LCEP4, AC084871.1, OTUD5, NUP54, NDUFA8, ENSG00000230155, UQCRBP2, MT-TR, ARHGAP29, AL020996.3, LMNB2, HOXD8, NKILA, ENSG00000253819, CNIH4, MLF1-DT, YIPF4, RNA5SP174,
ENSG00000272639, VTA1, NDC80, PLEK2, NT5DC4, AC079305.1, ITPKB, AVPR2, GRK2, ENSG00000259687, VAMP4, FAM171A1, GLE1, GOLGA4-AS1, ARMCX3, KCNS3, RAB30-DT, GATB, BLM, CES2, OXA1L, LINC01276, IDH3G, ENSG00000234983, CHAF1A,
TRPM8, RNF214, GRK1, ITPKC, APOBEC3G, ENSG00000260000, WDR83OS, SNX18, ENSG00000260249, TMEM51, LINC00668, RERGL, ENSG00000280440, RNF38, TRPC6, PLSCR4, ING1, HLA-V, AC016831.1, FOXP4, ZBTB35, ENSG00000230914, POU2F1, TTLL11, LACTB2-AS1,
ENSG00000172014, BRPF1, ENSG00000252190, SLC16A4, PDE4B-AS1, BATF2, IFT74, PACSIN2, SUGT1, ENSG00000283151, CCNY, ZNF622, ENSG00000229754, DUSP12, MIR4696, TMEM150C, AP005131.2, ENSG00000279935, AC010335.1, FAM117A, ENSG00000223774, UPF3B, OGT, THAP10, ZMYM4,
ENSG00000235354, RFX8, ZNF207, NTHL1, RABL3, ENSG00000231878, ENSG00000203804, AC009560.1, ENSG00000237453, ENSG00000229758, GASK1B, ENSG00000280225, LMF2, TTLL4, AL590787.1, AC084864.1, ENSG00000274225, MRPL42, CENPV, PRKAA1, ATP6V1B2, HMGN2, TBC1D15, SLC26A6, ENSG00000269667,
ENSG00000259984, BMP6, NRROS, ARMC12, GXYLT1P7, ENSG00000259130, OSR2, UBA7, MYEOV, ZNF160, NUP62CL, LOC124904154, PLCB3, FKTN, SLC2A3, TJP2, SLC16A5, ATP6V0E2-AS1, ENSG00000224110, ART1, ENSG00000236514, SIN3A, MTHFS, ASPSCR1, TMEM184A,
ENSG00000279399, KMT2E, PDK1, PDXK, PRKD1, AKR1D1, ENSG00000267184, SNHG35, KLHL10, E2F6, LZIC, HLA-F, MRPL30, VWA1, SDCBP2, ATG7, UCP3, SFT2D2, MFSD2B, ENSG00000239332, KIFC1, AC093249.2, ACY3, DHRS1, ERCC3,
SSH1, MYRFL, LOC124903667, TMCO2, PSMB7, TRIM13, LOC105377134, SOS2, ROCK1, POMK, RPS16P2, ENSG00000254762, AP001107.2, USP31, TPM1, EIF2S2, SLC7A2, ANKRD55-AS1, UGDH, DNM3, ENSG00000277602, RN7SL736P, TRIM59, ENSG00000237298, TMEM62,
ZFHX2, ZNF324B, STING1, AC118755.2, CDK11B, EFR3B, THAP11, KIF11, PTCH1, DIPK2A, TPT1, FGGY, ZNF333, PLAU, GH2, SLC16A11, FBXO6, MDH1B, FOXRED2, GPER1, SNTB1, PCDHAC1, HGFAC, TLN2, UNC5A,
PHF5A, PI4K2B, ENSG00000260338, ENSG00000232622, SHROOM3, LPP, MIR5681A, PROS1, TIMM10, PSMF1, NEUROG1, ENGASE, IPO5, AIFM2, SLC41A3, AL392083.1, SACM1L, FANK1, LRRC3, VWCE, AC068993.2, HSPA1A, KRTAP3-1, LMO4, STK32A,
MT-CO3, GJC3, RGS3, AC005256.1, LINC02901, CCT7, ITIH6, PAM16, ENSG00000258504, AL513122.2, FAM171B, SNORA57, GRB2, CX3CR1, AOX2P, ABLIM2, ENSG00000236807, SAGE1, CHCHD2, NIT2, ACAD10, PRMT6, MAGOH-DT, CAMTA1, EEF2,
TNFSF18, KCNJ10, FCHO1, ENSG00000236527, TMEM126B, SPIRE1, SARAF, KLHDC10, ENSG00000275630, PDIA5, TRIO, FAM227B, RFXANK, ENSG00000258924, CCT6A, TMEM41B, LRRC73, EDDM13, BBLN, SLK, DUT-AS1, MPHOSPH6, MTCO1P18, ENSG00000249738, SLC16A10,
PPP1R2, BSND, RTL6, FAM185A, MAOA, ASL, TMEM117, LOC124905134, PDCD1, SLC30A10, SDR39U1, POLR2L, FNTA, SYTL5, ABCC5, KCNH4, ZKSCAN2, ENSG00000260782, NCOA6, CLU, RAP1GAP, RS1, FBXO11, MIR4530, PCYOX1,
ENSG00000253415, RNF39, LINC02610, AATF, BTG4, EPS8L1, GALNT10, INHA, PSMD2, HR, SRA1, ENSG00000280303, LRRC14, AC091563.1, SNORA24B, CREG1, AP000757.2, CDC42EP3, HIF1AN, ENSG00000246627, ZSCAN20, CCDC87, SMYD3-AS1, NSDHL, AL360182.2,
SNORD43, ENSG00000205464, TRIM11-AS1, SNRPC, LNP1, RNU6-92P, OCIAD1, ENSG00000243495, CTSH, IER2, ENSG00000255270, RPL3L, MIR200C, GTF3C4, TSLIG1, IL6R-AS1, SPDEF, GJA3, SEC63, ARHGAP24, ENSG00000248840, UBE2D3, TTYH2, UBXN10-AS1, KRT89P,
KCNIP1-OT1, AC005759.1, MRNIP, SLC25A53, TMX3, EMC4, S1PR4, ST13, MLX, AC020905.1, NR2C1, CFAP410, DLL3, AC012150.1, BRPF3, NTAN1P3, KLF15, AL121820.2, RPS20P25, POLR2B, HES5, BBIP1P1, SEMA6C, SNX12, ZNF14,
CAMK2G, FARS2-AS2, MROH6, PSD4, RIN1, AC069437.1, MGST3, SPATS2, AC021549.1, ABCF2, SOCS5, UICLM, TRIB3, GPATCH2L, ANKRD13B, SLC66A3, HACL1, RPL21, ZC3HAV1, TXNL4A, TLNRD1, LINC02470, RNU6-1160P, MIR4497, KRTAP10-2,
PIK3CA-DT, CACNA1H, ENSG00000267261, CTTNBP2NL, TMEM64, TRANK1, RAVER2, FRZB, RBBP8NL, MAFTRR, ZNF74, SIRT6, PRSS38, RAET1E-AS1, SIRAL1, ENSG00000233491, RHEX, AC245140.2, COX6B2, MCTS1, MLXIPL, ZNF473, PITHD1, LINC03052, LOC124901405,
KLK5, TMEM63C, DIPK1B, AP001160.3, AC113133.1, AC068724.1, FAM53A, WNT1, PHC3, KCTD12, AC013394.1, EIF3B, TMEM213, AC010198.1, ENSG00000230526, BAIAP2L2, ENSG00000275645, ENSG00000241622, ENDOU, PHRF1, DHX32, ENSG00000262810, GPC6, DRC5, B3GAT1,
IGHV1-24, PELI3, UFD1-AS1, RNA5SP492, ENSG00000227492, ENSG00000258465, LRRK2, DLX6, ENSG00000279063, HSPB7, ENSG00000255234, UVRAG, MSI2, ENSG00000200084, PAX6, LINC02569, ELMO2, SLC38A3, COQ6, TCERG1, AP005137.2, LINC00348, MIOS, MIR3922, RNF139-DT,
ENSG00000279686, FMC1-LUC7L2, SNCG, TPRA1, GLOD5, LOC730668, ENSG00000226968, LRP10, EXOSC8, CSTF2T, MIR7-3HG, GSTK1, LINC01126, EIF4G1, CCDC33, MNS1, ENSG00000232445, SLA, CFAP58, MIR6715A, CNTNAP5-DT, LINC00207, ZNF684, USP32, MIR4435-2HG,
SYNJ1, ACSL1, ENSG00000230739, TMEM109, AC010201.1, PODN, C6orf62, MIRLET7E, AL049840.4, SPICE1, CRAMP1, TSKU-AS1, LOC105372725, LOC102723971, AKAP5, LRRC37A15P, SPATA20, NUDT17, CFAP65-AS1, STIL, TMEM217, ADRM1, AC090115.1, ENSG00000262560, SAXO4,
CENATAC, CRYZL2P, SP2, ORC1, SNORA78, GNAS, ANAPC10, LRR1, ENSG00000226756, RAB15, TTC1, UBE4B, HHIPL1, SH3BGRL3, SAP30-DT, TDRKH-AS1, SLC6A14, AC018752.1, ZNF649, BEX4, SMIM12, IQANK1, TUFM, LINC02210, APLP1,
DHX30, EIF4A2, AL162595.2, ENSG00000242598, GTF3C3, UTP6, ENSG00000273812, PTPRO, RPL26P11, TRPM1, HMGN1P6, LOC105376314, REEP4, VTCN1, AMOT, HOOK2, ZNF295-AS1, BARX2, AL157813.1, FKBPL, ENSG00000255007, MMP15, ATP9B, ENSG00000224680, SYK,
LHFPL3, STIP1, KALRN, RNF19B, ENSG00000232212, ENSG00000280132, FIBP, ATXN7L3B, S1PR2, AC015818.2, LTF, KCNJ15, PRICKLE4, CDCA8, CHP2, NR2E1, ENSG00000246575, PMS2P3, ENSG00000256350, ENSG00000256803, PARVB, BASP1, COX20, LOC105373411, LINC01962,
ZNF28, HLF, PLEKHB1, C2CD4D, AC027763.2, ZNF92, IL12A-AS1, NDUFB9, ITSN1, NAP1L6P, TMEM141, AC004895.1, TNFRSF8, ENSG00000186493, ADCK5, ENSG00000279777, ENSG00000253455, MAT2B, ENSG00000230521, TMEM139, RAMP3, ENSG00000224086, C11orf65, FZD9, BARX1-DT,
FASTKD3, CMC4, FLJ42393, AC010907.1, MIR203B, GPCPD1, USP6NL, PAFAH1B2, ACOT9, AC091588.1, PKD2L2, LRFN2, AC100791.2, RAPGEFL1, CCDC142, BCL2L11, OLMALINC, MIR203A, AC016737.2, PANO1, PLP2, FLOT2, PRKAR2B, MIR550B1, ENSG00000253959,
COQ7, PEG10, KDSR-DT, HINFP, MATN4, UBOX5, TMEM271, SNORD13, PKNOX2-DT, PPM1L, ENSG00000276670, EIF3K, VANGL2, H3P41, ZNF280C, AC011815.2, UGGT2, ZFP69, ENSG00000273088, ENSG00000237987, MAP3K11, ARID5A, HOGA1, ENSG00000230562, ENSG00000279075,
CPD, PPIP5K2, SRRM5, ENSG00000262703, CRIPT, TOP1MT, EIF3F, ENSG00000231566, AC079336.1, AL021920.1, ING5, ENSG00000249319, ENSG00000267446, LPAR3, ENSG00000223478, CTSB, TBL1XR1, CFAP99, ENSG00000273345, FLI1, FGFR1OP2, VSTM2B, CNOT4, PSMC2, TRIM29,
RNA5S17, CRAT, TUBA1A, ENSG00000281010, MIR4734, AC116348.3, IGHVII-22-1, USP33, ELOB, TBC1D20, KAT2A, UBXN1, TAF15, N4BP2L1, LSM7, SLC22A8, TAPT1, NETO1, ASB6, RN7SL575P, ZNF592, RN7SL726P, MAGEC1, ENSG00000255606, AC006111.2,
KCNMB2, GPM6A, RBMXL1, DLX3, MSLNL, CEP192, SLCO5A1, LOXL2, CCDC32, ENSG00000250247, LINC00659, TSACC, LOC124905258, MTHFR, ENSG00000226652, ENSG00000254363, ZNF93, RBL2, ZFAND5, ZG16B, PGAP3, STK25, RBM6, BMS1, NUDT16-DT,
GRIPAP1, MIR6846, ERVW-1, PLOD3, SEMA4G, TMEM132C, LMBRD1, SMARCC2, ENSG00000283352, GET4, ENSG00000267352, FCMR, YTHDF3P1, ACER2, CCDC187, RHBG, SLC51A, MIR4727, LINC02074, ZBTB46, CDS2, SCX, ENSG00000276089, PCGF2, WDR27,
TUBE1, HNRNPA1P57, CYP21A2, INHBA, VPS33B-DT, ENSG00000158747, AARS1, ADD3-AS1, RFC2, LRRIQ3, MCTP1, ZNF488, ENSG00000257912, AC004839.2, OR2AH1P, RABEP1, MAGI3, TCAIM, BMI1P1, COL5A3, LINC01585, PSCA, TTLL7, ZNF12, AC006581.2,
MNX1-AS2, ZBTB11, MAP2K3, MDC1, CNGB1, B4GALT1-AS1, PATL1-DT, MECP2, ENSG00000272888, CXCL17, SLC4A1AP, CDR2, SCML4, OTULINL, CFAP77, MRTO4, LOC105370103, IGSF21, AP001046.1, ADO, CITED1, CENPM, STRN4, CCDC43, BRD3OS,
ENSG00000256557, MIR4482, B3GALT6, ENSG00000122043, PDPN, IVD, TIAM2, ENSG00000266929, ADCY6-DT, MRPS31P1, TSC1, ENSG00000250622, UFL1, MIR5188, ADCY6, FP325332.1, AF124730.1, ZIC2, LINC02882, ARHGAP27, LOC105369306, SEC31A, GJC1, INO80E, CS,
KRTAP5-14P, RNFT2, ARRDC2, GARNL3, LOC100287808, ENSG00000224671, LINC01875, MAPKBP1, ALS2, ITGB1BP1, AL139349.1, DCAF12, NUP93-DT, DUSP13B, PTK2B, ENSG00000279253, FOXC1, MARF1, ITLN2, NUDT6, GRM4, DYNLT2, TBC1D22B, PTGR2, CRCT1
